calcium-dependent ATPase activity
Candidozyma auris, Gene Ontology annotations

Catalysis of the reaction: ATP + H2O = ADP + phosphate. This reaction requires the presence of calcium ion (Ca2+).

Identifier: GO:0030899
Parent terms: is a ATP-dependent activity
Aspect: molecular function
Evidence codes: IEA electronic annotation

Genes annotated directly (1):
- B9J08_001463: enables, IEA
